# CIC (capicua transcriptional repressor)

Organism: Homo sapiens
Source: ChEA3 tissue library, fibroblast
Content: genes co-expressed with the factor in samples of this tissue

Co-expressed genes (300):
ATN1, SCAF1, CEP170B, AP2A1, MINK1, MLLT1, ZNF865, WIZ, ERF, NCOR2, PPP1R9B, WDTC1, BCL9L, FBRS, SKI, PRKACA, CDC42BPB, MGRN1, CIZ1, PPP6R1, ZDHHC8, ZMIZ2, TNRC18, PLXNB2, RAB11FIP3,
INTS1, RAPGEF1, PACS1, ABCA2, ARHGAP23, PIEZO1, MAP7D1, RAI1, UPF1, BTBD2, CLSTN1, PCNX3, PRRC2A, PRR12, REXO1, NLGN2, GRINA, BAG6, ABR, INPPL1, PIP5K1C, TMEM259, INF2, SELENON, ARHGDIA,
MYO9B, ABL1, GNA11, PLEKHM2, PPP1R12C, KMT2B, SEC16A, TRAF7, ATXN2L, MAST2, CLPTM1, MAPKAPK2, SYDE1, ZC3H7B, RAVER1, CLIP2, SAMD4B, MGAT4B, USF2, PLXNA1, ZBTB7B, GRK2, TAOK2, MLLT6, ATXN7L3,
DGKZ, MEGF8, HNRNPUL2-BSCL2, RPTOR, SYMPK, TNK2, KIRREL1, SORBS3, ANAPC2, TSC22D4, FURIN, SLC38A10, TFE3, ZSWIM8, SCRIB, PRKCSH, RAB11FIP5, PI4KA, DVL3, ZNF512B, ADD1, STRN4, PKD1, NUMA1, DLG4,
ANKRD52, CNOT12, SLC2A4RG, TBC1D9B, TTYH3, SLC4A2, PIK3R2, NDST1, NUCB1, MPRIP, CARM1, FLNA, AP2A2, CAPN15, ZNF598, NELFB, LLGL1, EHBP1L1, ACTN4, PLEC, TIMP2, U2AF2, GNB2, PKN1, LASP1,
PLXND1, CTDNEP1, SRCAP, LMF2, EXOC7, BCAR1, MEF2D, PPP1R18, GSK3A, SRC, POLR2A, LRP1, DVL1, FZR1, TGFB1, MYO1C, GBF1, IQSEC1, DAB2IP, FSCN1, KLF16, SBNO2, EVI5L, NFE2L1, CSNK1G2,
GANAB, LZTS2, ZBTB4, EIF4G1, ZNF358, NSMF, TMEM250, EML3, RAB5C, GNB1, PNPLA6, RIPOR1, TLN1, FKBP10, TESK1, MARK4, TBKBP1, RPS6KA4, DLST, MED25, MMP14, LAMP1, TMEM184B, HDAC7, BAHCC1,
GNAI2, NIBAN2, CLCN7, FKBP8, LTBP3, MAN2B1, NFIX, NACC1, RARA, WDR81, RP11-958N24.1, AKT1, RAB35, EMILIN1, EPN1, ZBTB47, ULK1, SLC9A1, FLII, DNAJB2, SF1, ZNF777, ARHGEF11, HIRA, ATG2A,
LIMK1, RGP1, IRAK1, UBTF, TLE5, MTA1, RIN3, RRBP1, RP11-1212A22.1, LRP10, MRC2, PPDPF, HGS, SUPT6H, CDC42EP1, MAP4, ARAP1, TRIM8, HSPG2, C15orf62, SCYL1, GPR107, BAHD1, ARHGEF17, TBC1D10B,
DGCR2, SBF1, SUPT5H, CLUH, PPARD, COL6A2, LZTR1, HNRNPUL1, CUEDC1, MTSS2, PTMS, UBXN6, CTIF, BLTP2, CRTC2, ATRN, KIFC2, CASKIN2, RABL6, CHPF2, APP, KANK2, LAMB2, MYH9, ADGRA2,
TMEM94, PTPA, ZMIZ1, LRFN4, TNPO2, KDM2A, SDF4, SCARF2, TEKTIP1, SYVN1, CTDSP1, CENPB, SF3A2, AKT1S1, PCDHGC3, GLIS2, PTPN23, ZDHHC5, CCAR2, PLBD2, ZFAND3, KLC2, GIT1, EVC, DNM2,
PHRF1, USP20, CNOT3, TMEM240, ATP2A2, PGAP6, ARHGEF1, NEURL4, RXRA, GAK, ARHGAP35, GDI1, ELK1, SREBF1, DLGAP4, GPC1, FLNC, AP3D1, DAPK3, OSBPL5, ATP8B2, DAG1, TRRAP, TOM1L2, FAM20C
